GO term: regulation of intracellular pH
Species: Homo sapiens
Database: Gene Ontology annotations
Description: Any process that modulates the internal pH of a cell, corresponding to a change in hydrogen ion concentration.
Identifier: GO:0051453
Synonyms: cell pH regulation; cellular hydrogen ion homeostasis; cellular pH regulation; pH regulation in cell; proton homeostasis; regulation of cell pH
Parent terms: is a regulation of pH; is a intracellular monoatomic cation homeostasis; is a regulation of biological quality
Child terms with annotated genes: intracellular pH reduction (55); intracellular pH elevation (8)
Aspect: biological process
Evidence codes: IBA biological aspect of ancestor; IDA direct assay; IEA electronic annotation; IGI genetic interaction; IMP mutant phenotype; ISS sequence or structural similarity; NAS non-traceable author statement

Genes annotated directly (23):
- SLC9A6 (solute carrier family 9 member A6): involved in, IDA PMID:28635961; IMP PMID:30296617; IBA
- ADCY10 (adenylate cyclase 10): involved in, IDA PMID:24575049; IBA
- SLC9A9 (solute carrier family 9 member A9): involved in, IDA PMID:15522866; IDA PMID:24065030; IBA; IEA
- CHP1 (calcineurin like EF-hand protein 1): involved in, IDA PMID:15035633; IDA PMID:34108458; IDA PMID:35613257; IDA PMID:8901634
- ROGDI (rogdi atypical leucine zipper): involved in, IDA PMID:40049412
- SLC9B1 (solute carrier family 9 member B1): involved in, ISS
- SLC9A1 (solute carrier family 9 member A1): involved in, IDA PMID:15035633; IDA PMID:24840010; IDA PMID:34108458; NAS PMID:34108458; 2 more
- SLC9A8 (solute carrier family 9 member A8): involved in, IMP PMID:34288721; IBA; IEA
- TM9SF4 (transmembrane 9 superfamily member 4): involved in, IMP PMID:19893578
- SLC9A3 (solute carrier family 9 member A3): involved in, IDA PMID:35613257; IBA
- HVCN1 (hydrogen voltage gated channel 1): involved in, IMP PMID:20548053; ISS; IEA
- LACC1 (laccase domain multifunctional purine nucleosidase 1): involved in, IDA PMID:31978345
- SLC4A2 (solute carrier family 4 member 2): involved in, IBA; IEA
- SLC4A4 (solute carrier family 4 member 4): acts upstream of, IDA PMID:10069984; IGI with UniProtKB:Q9JK62 (causally upstream of positive regulation of glycolytic process; occurs in hippocampal neuron) PMID:21976511; ISS (occurs in astrocyte of the cerebral cortex; occurs in hippocampal formation; causally upstream of positive regulation of glycolytic process) PMID:21976511 | involved in, IMP (occurs in astrocyte of the cerebral cortex) PMID:24453308; IBA
- CHP2 (calcineurin like EF-hand protein 2): involved in, NAS PMID:34108458
- SLC4A8 (solute carrier family 4 member 8): acts upstream of or within, IDA PMID:11133997; IDA PMID:18577713; ISS (occurs in hippocampal neuron; causally upstream of modulation of chemical synaptic transmission; causally upstream of regulation of synaptic vesicle exocytosis) | involved in, IBA; IEA
- CA2 (carbonic anhydrase 2): involved in, ISS; IBA; IEA
- SLC26A6 (solute carrier family 26 member 6): involved in, IDA PMID:15990874; IMP PMID:20501439
- TESC (tescalcin): involved in, NAS PMID:34108458
- ATP1A4 (ATPase Na+/K+ transporting subunit alpha 4): involved in, IDA PMID:12112599
- SLC9A2 (solute carrier family 9 member A2): involved in, IBA; IEA
- ATP5F1B (ATP synthase F1 subunit beta): involved in, IMP PMID:17510399
- SLC9A5 (solute carrier family 9 member A5): involved in, IDA PMID:24936055; IBA

Genes annotated directly: involved in, IBA (12):
SLC9A4 SLC4A1 SLC4A7 SLC9A7 ATP6AP1 SLC9C2 SLC4A10 SLC4A3 SLC4A5 SLC9C1 SLC4A9 GPR39

Complexes and other annotated entities (4):
- Sodium/proton exchanger complex, NHE1-CHP2 variant: involved in, NAS PMID:34108458
- Sodium/proton exchanger complex, NHE1-CHP1 variant: involved in, IDA PMID:34108458
- Sodium/proton exchanger complex, NHE3-CHP1 variant: involved in, IDA PMID:35613257
- Sodium/proton exchanger complex, NHE1-CHP3 variant: involved in, NAS PMID:34108458

Further genes annotated to more specific terms (56):
ATP6V0A2, RNASEK, LAMP1, SNAPIN, SLAMF8, CFTR, AVP, ATP6V0D1, ATP6V0D2, RAB7A, TMEM175, CREG1, AVPR1A, GPHRB, RAB39A, ATP6V0E1, CLN3, OCA2, ATP6V1D, TMEM87A, ATP6V1H, ATP6V0E2, ATP6V0A4, FASLG, RAB20,
VMA12, SLC26A3, SLC45A2, ATP6V1B2, WDR7, GPHRA, CLN5, DMXL2, TMEM9, UBE3A, LAMP2, RAB38, TPCN2, ATP6V1A, PPT1, ATP6AP2, GRN, ATP6V0A1, TCIRG1, ATP6V0B, ATP6V1B1, CLN6, ATP6V0C, SLC11A1, VMA21,
VMA22, SLC12A5, ATP6V1F, CLCN3, DMXL1, SLC7A11
